Organism: Homo sapiens
Source: Harmonizome dataset GeneRIF Biological Term Annotations
Set type: biological term
Association: gene-biological term associations from literature-supported statements describing functions of genes
Measurement: association by literature curation

Genes (20):
ALK, EGFR, F3, FGF2, FGF21, GHRL, GLA, IL6, IL6ST, ITGA2B, KNG1, MEFV, NPPB, RIGI, TLR8, TNFRSF11B, TNFRSF1A, TNFSF10, TRIB2, VEGFA

Gene list: pericardial
